signaling receptor complex
Gallus gallus, Gene Ontology annotations

Any protein complex that binds a signaling molecule such as a hormone, neurotransmitter, molecular pattern recognition receptor (PAMPs and DAMPS), or an intracellular messenger to initiate a change in cell function.

Identifier: GO:0043235
Parent terms: is a protein-containing complex
Child terms with annotated genes: semaphorin receptor complex (8); tumor necrosis factor receptor superfamily complex (2); aryl hydrocarbon receptor complex (9); macrophage migration inhibitory factor receptor complex (2); lipopolysaccharide receptor complex (5); growth hormone receptor complex (1); serotonin receptor complex (1); plasma membrane signaling receptor complex (117); decoy receptor complex (3); GABA receptor complex (17); taste receptor complex (1); interleukin-15 receptor complex (2); interleukin-10 receptor complex (2)
Aspect: cellular component
Evidence codes: IBA biological aspect of ancestor; IDA direct assay; IEA electronic annotation; ISA sequence alignment; ISS sequence or structural similarity

Genes annotated directly (6):
- FSHR (follicle stimulating hormone receptor): part of, IEA; ISS
- COL10A1 (collagen type X alpha 1): part of, IDA PMID:16806867
- PGR (progesterone receptor): part of, IDA PMID:10811660; IDA (occurs in oviduct; occurs in cytosol) PMID:2779568
- HSP90AA1 (heat shock protein 90 alpha family class A member 1): part of, IDA (occurs in oviduct; occurs in cytosol) PMID:2779568
- HSPA2 (heat shock protein family A (Hsp70) member 2): part of, IDA (occurs in oviduct; occurs in cytosol) PMID:2779568
- TGFBR2 (transforming growth factor beta receptor 2): part of, IEA; ISA PMID:8167376

Genes annotated directly: part of, IEA (61):
A0A8V0YDX3 ABCG5 ACVR1B ADCYAP1R1 ADGRV1 ADRA2A APP CD36 CUBN FSHB GHR GPR20 GRM7 IFNAR1 IGF1R IL10RB IL1RAP IL20RA IL20RB IL22 IMPG2 INSR INSRR ITGA3 ITGB1
ITGB2 ITGB3 ITGB5 ITGB6 ITPR2 ITPR3 LEPR LOC107049666 LRP1 LRP2 LRP5 LRP8 LY96 MCOLN1 MPL MTNR1A NBR1 NOTCH2 NR1H3 NT5DC3 P2RX6 PEX5L PKD2L1 PLXDC1 PTPRA
RNMT RXRA SLITRK5 TLR4 TNFRSF11B TRADD TRAF2 TRPV3 TSHR VDR VIPR1

Genes annotated directly: part of, IBA; IEA (30):
ABCG8, AMN, CSF1R, EGFR, ERBB2, ERBB3, ERBB4, FGFR1, FLT1, FLT4, GPR160, GPR37, GPR37L1, GPR61, GPRC5C, IL6ST, KCTD16, KCTD8, LIFR, MUSK, NOTCH1, NTRK1, NTRK2, NTRK3, P2RX2,
PLA2R1, PTPRB, RAMP3, RET, ROR1

Genes annotated directly: part of, IBA (59):
A0A8V0YGL6 A0A8V0ZRX3 A0A8V0ZVG0 ALK AXL BMPR1A BMPR1B BMPR2 CD200R1A CD200R1B CSF3R DDR1 DDR2 EPHA1 EPHB1 FGFR2 FGFR3 FGFR4 FLT3 GFRA1 GFRA2 GFRA4 GFRAL GPR62 GPRC5A
GPRC5B IL11RA IL23R IL31RA IL5RA IL6R KCTD12B KDR KIT LOC101749460 LOC101752250 LOC418667 LRP1B LTK MERTK MST1R OSMR PDGFRA PDGFRB PRLR PTPRJ PTPRQ PTPRVP RBM44 ROR2
ROS1 RYK STYK1 TEK TIE1 TLR15 TLR2A TLR2B VEGFRKDRL

Further genes annotated to more specific terms (135):
- GRIK4 (glutamate ionotropic receptor kainate type subunit 4)
- ACVR1C (activin A receptor type 1C)
- CD3E (CD3 epsilon subunit of T-cell receptor complex)
- PLXNB3 (plexin B3)
- ALCAM (activated leukocyte cell adhesion molecule)
- GABBR2 (gamma-aminobutyric acid type B receptor subunit 2)
- GABRR3 (gamma-aminobutyric acid type A receptor rho3 subunit)
- TGFBR2L (transforming growth factor beta receptor 2 like)
- TRAT1 (T cell receptor associated transmembrane adaptor 1)
- PTPN6 (protein tyrosine phosphatase non-receptor type 6)
- CHRNA5 (cholinergic receptor nicotinic alpha 5 subunit)
- TAS1R3 (taste 1 receptor member 3)
- KBP (kainate binding protein)
- SDCBP (syndecan binding protein)
- GABRA3 (gamma-aminobutyric acid type A receptor alpha3 subunit)
- CALCR (calcitonin receptor)
- GP5 (glycoprotein V platelet)
- TRAF5 (TNF receptor associated factor 5)
- CD14 (CD14 molecule)
- CD247 (CD247 molecule)
- ITGB4 (integrin subunit beta 4)
- ARNTL2 (aryl hydrocarbon receptor nuclear translocator-like 2)
- GRIN3A (glutamate ionotropic receptor NMDA type subunit 3A)
- GRIN1 (glutamate ionotropic receptor NMDA type subunit 1)
- GRIN2A (glutamate ionotropic receptor NMDA type subunit 2A)
- GABRE (gamma-aminobutyric acid type A receptor gamma3 subunit)
- ITGAD (integrin, alpha D)
- CNTFR (ciliary neurotrophic factor receptor)
- ATVR1 (serine/threonine-protein kinase receptor)
- LOC428967 (gamma-aminobutyric acid receptor subunit pi-like)
- GRIN2B (glutamate ionotropic receptor NMDA type subunit 2B)
- ITGB8 (integrin subunit beta 8)
- VWC2 (von Willebrand factor C domain containing 2)
- GABRB3 (gamma-aminobutyric acid type A receptor beta3 subunit)
- CHRNB3 (cholinergic receptor nicotinic beta 3 subunit)
- CD74 (CD74 molecule)
- ACVRL1 (activin A receptor like type 1)
- GABRR2 (gamma-aminobutyric acid type A receptor rho2 subunit)
- OLFM3 (olfactomedin 3)
- GRIA1 (glutamate ionotropic receptor AMPA type subunit 1)
- IL2RB (interleukin 2 receptor subunit beta)
- GABRR1 (gamma-aminobutyric acid type A receptor rho1 subunit)
- CHRNB2 (cholinergic receptor nicotinic beta 2 subunit)
- PLXNA1 (plexin A1)
- HTRA2 (HtrA serine peptidase 2)
- GRIK3 (glutamate ionotropic receptor kainate type subunit 3)
- IL18RAP (interleukin 18 receptor accessory protein)
- ARNT2 (aryl hydrocarbon receptor nuclear translocator 2)
- GRIA4 (glutamate ionotropic receptor AMPA type subunit 4)
- CACNG2 (calcium voltage-gated channel auxiliary subunit gamma 2)
- CD3D (CD3 delta subunit of T-cell receptor complex)
- GABRD (gamma-aminobutyric acid type A receptor delta subunit)
- CHRNA2 (cholinergic receptor nicotinic alpha 2 subunit)
- IL18R1 (interleukin 18 receptor 1)
- CHRNA4 (cholinergic receptor nicotinic alpha 4 subunit)
- GABRQ (gamma-aminobutyric acid (GABA) A receptor, theta)
- DRD2 (dopamine receptor D2)
- AHR1A (aryl hydrocarbon receptor 1 alpha)
- ITGA11 (integrin subunit alpha 11)
- ITGA2B (integrin subunit alpha 2b)
- TFRC (transferrin receptor)
- TRIL (TLR4 interactor with leucine rich repeats)
- GABRA5 (gamma-aminobutyric acid type A receptor alpha5 subunit)
- CACNG3 (calcium voltage-gated channel auxiliary subunit gamma 3)
- GPR156 (G protein-coupled receptor 156)
- ACVR2A (activin A receptor type 2A)
- PLXND1 (plexin D1)
- HSP90AB1 (heat shock protein 90 alpha family class B member 1)
- ITGA9 (integrin subunit alpha 9)
- GRIN2C (glutamate ionotropic receptor NMDA type subunit 2C)
- CHRNB4 (cholinergic receptor nicotinic beta 4 subunit)
- ITGBL1 (integrin subunit beta like 1)
- IL15 (interleukin 15)
- GRIK1 (glutamate ionotropic receptor kainate type subunit 1)
- ITGA6 (integrin subunit alpha 6)
- ITGA8 (integrin subunit alpha 8)
- CHRNA7 (cholinergic receptor nicotinic alpha 7 subunit)
- VWC2L (von Willebrand factor C domain containing 2 like)
- CACNG4 (calcium voltage-gated channel auxiliary subunit gamma 4)
- CHRNA1 (cholinergic receptor nicotinic alpha 1 subunit)
- ITGA2 (integrin subunit alpha 2)
- B2M (beta-2-microglobulin)
- CD44 (CD44 molecule)
- IL22RA2 (interleukin 22 receptor subunit alpha 2)
- AHR1B (aryl hydrocarbon receptor 1 beta)
- ARNTL (aryl hydrocarbon receptor nuclear translocator like)
- AHR2 (aryl hydrocarbon receptor 2)
- ITGAV (integrin subunit alpha V)
- APBB1IP (amyloid beta precursor protein binding family B member 1 interacting protein)
- CHRNA6 (cholinergic receptor nicotinic alpha 6 subunit)
- SKAP1 (src kinase associated phosphoprotein 1)
- TNFRSF6B (TNF receptor superfamily member 6b)
- CHRNB1
- CD40 (CD40 molecule)
- GPR1 (G protein-coupled receptor 1)
- HSPD1 (heat shock protein family D (Hsp60) member 1)
- GABRA6 (gamma-aminobutyric acid type A receptor alpha6 subunit)
- HTR3A (5-hydroxytryptamine receptor 3A)
- GABRA1 (gamma-aminobutyric acid type A receptor alpha1 subunit)
- PLXNA4 (plexin A4)
- ARNT (aryl hydrocarbon receptor nuclear translocator)
- BMP2 (bone morphogenetic protein 2)
- GRID2 (glutamate ionotropic receptor delta type subunit 2)
- IL10 (interleukin 10)
- SEMA4D (semaphorin 4D)
- GP9 (glycoprotein IX platelet)
- ITGA4 (integrin subunit alpha 4)
- TRAF6 (TNF receptor associated factor 6)
- GABRP (gamma-aminobutyric acid type A receptor pi subunit)
- AHRR (aryl-hydrocarbon receptor repressor)
- GABRG1 (gamma-aminobutyric acid type A receptor gamma1 subunit)
- PLXNA2 (plexin A2)
- CHRND (cholinergic receptor nicotinic delta subunit)
- GRIN3B (glutamate ionotropic receptor NMDA type subunit 3B)
- ITGA1 (integrin subunit alpha 1)
- CHRNA10 (cholinergic receptor, nicotinic, alpha 10 (neuronal))
- GABRG2 (gamma-aminobutyric acid type A receptor gamma2 subunit)
- SHISA6 (shisa family member 6)
- ACVR2B (activin A receptor type 2B)
- SHISA8 (shisa family member 8)
- ZAP70 (zeta chain of T cell receptor associated protein kinase)
- GRM1 (glutamate metabotropic receptor 1)
- ITGA7 (integrin subunit alpha 7)
- CHRNA3 (cholinergic receptor nicotinic alpha 3 subunit)
- GABRA4 (gamma-aminobutyric acid type A receptor alpha4 subunit)
- CHRNA9 (cholinergic receptor nicotinic alpha 9 subunit)
- CHRNG (cholinergic receptor nicotinic gamma subunit)
- GRIA2 (glutamate ionotropic receptor AMPA type subunit 2)
- CD79B (CD79b molecule)
- IL1R2 (interleukin 1 receptor type 2)
- LOC101751669 (hemojuvelin-like)
- JAK2 (Janus kinase 2)
- A0A8V0ZI40
- SHISA9 (shisa family member 9)
- PLXNB2 (plexin B2)
